Relations of Homo sapiens OTC in curated interaction databases, through Pathway Commons

OTC interacts with ACAT1 (BioGRID) [PMID 32877691]; ACOT1 (BioGRID) [PMID 32877691]; ACOT2 (BioGRID) [PMID 32877691]; AFG3L2 (BioGRID) [PMID 32877691]; ATP5F1B (BioGRID) [PMID 32877691]; ATP5PB (BioGRID) [PMID 32877691]; ATP5PF (BioGRID) [PMID 32877691]; ATPAF1 (IntAct/BioGRID) [PMID 28514442, 32877691]; CFTR (IntAct) [PMID 35156780]; CLPX (BioGRID) [PMID 32877691]; COQ5 (BioGRID) [PMID 32877691]; CPS1 (IntAct/BioGRID) [PMID 28514442]; DAP3 (BioGRID) [PMID 32877691]; DLAT (BioGRID) [PMID 32877691]; DLST (BioGRID) [PMID 32877691]; ECHS1 (BioGRID) [PMID 32877691]; ELAC2 (BioGRID) [PMID 32877691]; ETFA (BioGRID) [PMID 32877691]; ETFB (BioGRID) [PMID 32877691]; FDXR (IntAct/BioGRID) [PMID 28514442, 33961781]; GLS (IntAct/BioGRID) [PMID 28514442, 32877691]; GLUD1 (BioGRID) [PMID 32877691]; HARS2 (IntAct/BioGRID) [PMID 28514442]; HNF4A (BIND) [PMID 14988562]; IARS2 (BioGRID) [PMID 32877691].
OTC interacts with KGD4 (BioGRID) [PMID 32877691]; LARS2 (BioGRID) [PMID 32877691]; LETM1 (BioGRID) [PMID 32877691]; LRPPRC (BioGRID) [PMID 32877691]; MCCC1 (BioGRID) [PMID 33961781]; MMAB (BioGRID) [PMID 32877691]; MRPL12 (BioGRID) [PMID 32877691]; MRPL37 (BioGRID) [PMID 32877691]; MRPS10 (BioGRID) [PMID 32877691]; MRPS14 (BioGRID) [PMID 32877691]; MRPS16 (BioGRID) [PMID 32877691]; MRPS17 (BioGRID) [PMID 32877691]; MRPS18B (BioGRID) [PMID 32877691]; MRPS2 (BioGRID) [PMID 32877691]; MRPS22 (BioGRID) [PMID 32877691]; MRPS23 (BioGRID) [PMID 32877691]; MRPS24 (BioGRID) [PMID 32877691]; MRPS25 (BioGRID) [PMID 32877691]; MRPS26 (BioGRID) [PMID 32877691]; MRPS27 (BioGRID) [PMID 32877691]; MRPS28 (BioGRID) [PMID 32877691]; MRPS31 (BioGRID) [PMID 32877691]; MRPS34 (BioGRID) [PMID 32877691]; MRPS35 (BioGRID) [PMID 32877691]; MRPS5 (BioGRID) [PMID 32877691].
OTC interacts with MRPS6 (BioGRID) [PMID 32877691]; MRPS7 (BioGRID) [PMID 32877691]; MRPS9 (BioGRID) [PMID 32877691]; MTIF2 (BioGRID) [PMID 32877691]; NARS2 (IntAct/BioGRID) [PMID 28514442, 33961781]; NDUFA12 (BioGRID) [PMID 32877691]; NDUFA2 (BioGRID) [PMID 32877691]; NDUFA5 (BioGRID) [PMID 32877691]; NDUFA6 (BioGRID) [PMID 32877691]; NDUFA7 (BioGRID) [PMID 32877691]; NDUFA9 (BioGRID) [PMID 32877691]; NDUFAF2 (BioGRID) [PMID 32877691]; NDUFAF4 (BioGRID) [PMID 32877691]; NDUFAF7 (IntAct/BioGRID) [PMID 28514442]; NDUFS1 (BioGRID) [PMID 32877691]; NDUFS2 (BioGRID) [PMID 32877691]; NDUFS3 (BioGRID) [PMID 32877691]; NDUFS4 (BioGRID) [PMID 32877691]; NDUFS6 (BioGRID) [PMID 32877691]; NDUFS7 (BioGRID) [PMID 32877691]; NDUFS8 (BioGRID) [PMID 32877691]; NDUFV1 (BioGRID) [PMID 32877691]; NDUFV2 (BioGRID) [PMID 32877691]; NDUFV3 (BioGRID) [PMID 32877691]; NFS1 (BioGRID) [PMID 32877691].
OTC interacts with NIPSNAP3A (IntAct/BioGRID) [PMID 28514442]; NME4 (BioGRID) [PMID 32877691]; NUDT19 (BioGRID) [PMID 32877691]; OGDH (BioGRID) [PMID 32877691]; PCLO (BioGRID) [PMID 32877691]; PDHA1 (BioGRID) [PMID 32877691]; PDHB (BioGRID) [PMID 32877691]; PDPR (BioGRID) [PMID 32877691]; POLDIP2 (BioGRID) [PMID 32877691]; POLG (IntAct/BioGRID) [PMID 28514442, 33961781]; POTEE (BioGRID) [PMID 32877691]; PPIF (BioGRID) [PMID 32877691]; PREPL (BioGRID) [PMID 32877691]; PRORP (BioGRID) [PMID 32877691]; PTCD3 (BioGRID) [PMID 32877691]; PYCR1 (BioGRID) [PMID 32877691]; PYCR2 (BioGRID) [PMID 32877691]; RNF123 (BioGRID) [PMID 29676528]; RTL8C (IntAct/BioGRID) [PMID 28514442, 33961781]; SHMT2 (BioGRID) [PMID 32877691]; STOML2 (BioGRID) [PMID 32877691]; TACO1 (BioGRID) [PMID 32877691]; TIMM44 (BioGRID) [PMID 32877691]; TOMM20 (BioGRID/HPRD) [PMID 9756929]; TRMT10C (BioGRID) [PMID 32877691].
OTC interacts with TUBB1 (IntAct/BioGRID) [PMID 28514442, 33961781]; UQCC1 (BioGRID) [PMID 32877691]; VARS2 (BioGRID) [PMID 32877691]; VWA8 (BioGRID) [PMID 32877691].
OTC is in a complex with TOMM20 (CORUM) [PMID 10982837]; TOMM22 (CORUM) [PMID 10982837].